Organism: Mus musculus
Source: Gene Ontology annotations
Aspect: biological process
Evidence codes: ISS sequence or structural similarity

Genes annotated directly (1):
- Galnt11 (polypeptide N-acetylgalactosaminyltransferase 11): involved in, ISS

GO term: Notch signaling involved in heart development
The series of molecular signals initiated by binding of an extracellular ligand to a Notch receptor on the surface of the target cell and contributing to the progression of the heart over time.
Identifier: GO:0061314
Synonyms: Notch signalling involved in heart development
Parent terms: is a Notch signaling pathway; is a cell surface receptor signaling pathway involved in heart development
